GO term: D-ribitol-5-phosphate cytidylyltransferase activity
Species: Xenopus tropicalis
Database: Gene Ontology annotations
Description: Catalysis of the reaction: D-ribitol 5-phosphate + CTP = CDP-ribitol + diphosphate.
Identifier: GO:0047349
Synonyms: CTP:D-ribitol-5-phosphate cytidylyltransferase activity
Parent terms: is a cytidylyltransferase activity
Aspect: molecular function
Evidence codes: IBA biological aspect of ancestor; IEA electronic annotation; ISS sequence or structural similarity

Genes annotated directly (1):
- crppa (CDP-L-ribitol pyrophosphorylase A): enables, IEA; ISS; IBA
